# iron ion import across plasma membrane

Organism: Escherichia coli K-12
Source: Gene Ontology annotations
Aspect: biological process
Evidence codes: IBA biological aspect of ancestor; IDA direct assay; IMP mutant phenotype; NAS non-traceable author statement

The directed movement of iron ions from outside of a cell, across the plasma membrane and into the cytosol.

Genes annotated directly (5):
- fhuB (Fe(3(+)) hydroxamate ABC transporter membrane subunit): involved in, NAS PMID:1551849
- zupT (divalent metal ion transporter ZupT): involved in, IDA PMID:15716430
- feoB (Fe(2(+)) transporter FeoB): acts upstream of or within, IMP PMID:12446835; IDA PMID:8407793 | involved in, IBA
- fhuD (Fe(3(+)) hydroxamate ABC transporter periplasmic binding protein): involved in, NAS PMID:1551849
- fhuC (Fe(3(+)) hydroxamate ABC transporter ATP binding subunit): involved in, NAS PMID:1551849

Complexes and other annotated entities (1):
- Ferric-hydroxamate ABC transporter complex: involved in, NAS PMID:1551849

Further genes annotated to more specific terms (6):
- ccmA (cytochrome c maturation protein A)
- ccmB (cytochrome c maturation protein B)
- ccmC (cytochrome c maturation protein C)
- ccmD (cytochrome c maturation protein D)
- ccmE (periplasmic heme chaperone)
- fhuF (ferric-siderophore reductase FhuF)

Identifier: GO:0098711
Synonyms: iron ion import into cell
Parent terms: is a iron import into cell; is a iron ion transmembrane transport; is a inorganic cation import across plasma membrane
Child terms with annotated genes: reductive iron assimilation (1); heme import across plasma membrane (5)
